Disease: retinitis pigmentosa 91
Species: Danio rerio
Database: Alliance of Genome Resources disease annotations
Description: A retinitis pigmentosa characterized by night blindness and constriction of visual fields, with bone-spicule pigmentation, attenuation of retinal vessels, and optic disc pallor on funduscopy that has material basis in heterozygous mutation in the IMPG1 gene on chromosome 6q14.
Identifier: DOID:0061106
Synonyms: BCAMD; benign concentric annular macular dystrophy; bull's eye maculopathy; Concentric Annular Macular Dystrophy; MCDCA; RP91
Parent terms: is a autosomal dominant disease; is a retinitis pigmentosa; is a macular degeneration
Evidence codes: IEA electronic annotation

Associated genes (3):
- abca4b (ATP binding cassette subfamily A member 4b): implicated via orthology, IEA based on ABCA4 (Hsa)
- abca4a (ATP binding cassette subfamily A member 4a): implicated via orthology, IEA based on ABCA4 (Hsa)
- impg1b (interphotoreceptor matrix proteoglycan 1b): implicated via orthology, IEA based on IMPG1 (Hsa)
